Organism: Homo sapiens
Source: DIANA-TarBase v9 (part 2 of 2)

Targets supported by HITS-CLIP, continued:
PGM2L1, PGRMC1, PHAF1, PHAX, PHB1, PHC3, PHF1, PHF12, PHF13, PHF20, PHF20L1, PHF21A, PHF3, PHGDH, PHLPP2, PHTF2, PI15, PI4KA, PIAS1, PICALM, PIEZO2, PIGO, PIGS, PIK3C2B, PIK3CA,
PIK3CB, PIK3R1, PIK3R2, PIKFYVE, PINX1, PIP5K1B, PITPNB, PITPNM2, PITRM1, PJA2, PKD1, PKHD1, PKIA, PKN2, PLAA, PLAG1, PLAGL2, PLAT, PLCD1, PLCG1, PLCL1, PLD6, PLEKHA3, PLEKHG2, PLEKHM3,
PLK2, PLK4, PLOD1, PLPPR1, PLPPR4, PLRG1, PLXNA2, PLXNA3, PLXNA4, PLXNB1, PM20D2, PMEPA1, PMS1, PNMA8A, PNMT, PNRC1, PNRC2, POGK, POLA1, POLD2, POLDIP2, POLI, POLR2C, POLR2E, POLR2K,
POLR3A, POLR3G, POM121C, POMK, PORCN, POSTN, POU3F2, POU3F3, PPAN, PPAN-P2RY11, PPDPF, PPFIA2, PPFIBP1, PPHLN1, PPIAL4C, PPIP5K2, PPM1E, PPM1F, PPM1H, PPM1K, PPM1L, PPP1R11, PPP1R12A, PPP1R16B, PPP1R3C,
PPP1R3E, PPP1R9B, PPP2R1B, PPP2R2C, PPP2R5A, PPP2R5E, PPP3CB, PPP4R1, PPP4R4, PPP6C, PPP6R3, PPT1, PRDM8, PRDX6, PRELP, PREX1, PREX2, PRIM2, PRKAA2, PRKAB1, PRKAB2, PRKACA, PRKACB, PRKAR2A, PRKCA,
PRKCE, PRKCG, PRKDC, PRKRA, PRMT8, PRNP, PRORP, PROS1, PROSER1, PRP4K, PRPF6, PRPF8, PRR11, PRR13, PRR36, PRR5-ARHGAP8, PRRC2A, PRRC2B, PRRC2C, PRRG1, PRTG, PRUNE2, PRXL2A, PSAP, PSD3,
PSEN1, PSMA2, PSMA5, PSMA6, PSMB4, PSMD1, PSMD14, PSMD2, PSME3, PTAR1, PTBP2, PTGFRN, PTGS2, PTK2, PTK2B, PTP4A1, PTPDC1, PTPN1, PTPN12, PTPN3, PTPN4, PTPRD, PTPRE, PTPRF, PTPRG,
PTPRJ, PTPRK, PTPRM, PTPRO, PTPRU, PTPRZ1, PUM2, PURA, PURB, PUS7L, PWP1, PXDC1, PXK, PYGB, QTMAN, R3HDM1, R3HDM4, RAB10, RAB11FIP3, RAB11FIP4, RAB22A, RAB2A, RAB33B, RAB3GAP1, RAB3GAP2,
RAB5A, RAB6A, RAB6B, RAB6C, RAB7A, RAB8A, RABEP1, RAC1, RAD51, RAD51C, RAI1, RALGAPA1, RALGAPB, RALGPS2, RANBP2, RANBP9, RAP1GDS1, RAPGEF4, RAPGEF5, RAPGEF6, RARA, RASA2, RASAL2, RASGEF1A, RASGRF1,
RASL10B, RBBP7, RBFOX1, RBFOX2, RBFOX3, RBM14, RBM15B, RBM23, RBM24, RBM26, RBM28, RBM3, RBM33, RBM42, RBM4B, RBM5, RBMS1, RBP7, RBPMS, RCC2, RDH11, RDM1, RECQL5, RELN, REPS2,
RET, RETREG1, REV1, RFC4, RFFL, RFTN1, RFX1, RFX7, RGCC, RGMA, RGMB, RGP1, RGPD5, RGPD6, RGPD8, RGS16, RGS17, RGS3, RGS4, RGS5, RGS7BP, RHOB, RHOBTB2, RHOG, RICTOR,
RIDA, RIF1, RIMKLA, RIMS1, RIMS2, RIMS3, RING1, RINT1, RIOX1, RIT1, RIT2, RMND5A, RND1, RNF11, RNF115, RNF130, RNF141, RNF144B, RNF145, RNF146, RNF149, RNF168, RNF169, RNF175, RNF19B,
RNF2, RNF20, RNF214, RNF216, RNF31, RNF34, RNF4, RNFT1, RNFT2, RNPC3, RNPS1, ROBO1, ROCK1, ROCK2, RP2, RPA3, RPAIN, RPAP2, RPE, RPL13A, RPL22L1, RPL27, RPP30, RPRD1A, RPS3,
RPS6, RPS6KA2, RPS6KA4, RPS6KA5, RPS6KB1, RRM2, RRP1B, RSAD2, RSBN1, RSL1D1, RTF1, RTL5, RTL6, RTN1, RTN4RL1, RTTN, RUNX1T1, RXFP1, RXRA, RYBP, S100A16, S100A6, S100PBP, SACM1L, SAFB2,
SALL1, SALL2, SALL3, SAMD12, SAMD4A, SAR1B, SASH1, SATB1, SATB2, SCAF11, SCAI, SCAMP2, SCAMP3, SCCPDH, SCD, SCN1A, SCN8A, SCNM1, SCO1, SCP2, SCRN1, SCRN3, SCYL1, SCYL2, SDAD1,
SDC4, SDE2, SDHA, SDHC, SEC16A, SEC22B, SEC22C, SEC23A, SEC23B, SEC31A, SEC61A2, SEC61B, SEC62, SEC63, SEL1L, SELENBP1, SELENOF, SELENOH, SEMA3B, SEMA3C, SEMA3E, SEMA5A, SEMA5B, SENP1, SENP3,
SENP3-EIF4A1, SENP5, SENP7, SENP8, SEPTIN3, SEPTIN6, SEPTIN7, SERBP1, SERF2, SERP1, SERPINE2, SERPINF1, SET, SETD2, SETD3, SF3A3, SF3B1, SF3B2, SF3B3, SFT2D1, SFT2D3, SFXN1, SGK3, SGTB, SH3BP4,
SH3BP5, SH3D19, SH3GLB1, SH3PXD2A, SHANK1, SHANK2, SHC1, SHMT1, SIAH2, SIDT2, SIK1, SIPA1L1, SIX4, SKA2, SKIDA1, SKIL, SLC15A2, SLC16A10, SLC16A14, SLC16A7, SLC17A5, SLC17A7, SLC18B1, SLC1A2, SLC1A4,
SLC23A2, SLC24A2, SLC25A10, SLC25A13, SLC25A15, SLC25A16, SLC25A17, SLC25A3, SLC25A46, SLC25A5, SLC26A11, SLC26A2, SLC29A1, SLC2A13, SLC2A4RG, SLC2A8, SLC2A9, SLC30A5, SLC30A9, SLC31A1, SLC33A1, SLC35B2, SLC35F1, SLC35F5, SLC38A1,
SLC38A9, SLC39A13, SLC39A14, SLC39A6, SLC41A3, SLC43A2, SLC44A5, SLC45A3, SLC46A1, SLC4A10, SLC4A4, SLC4A7, SLC50A1, SLC5A6, SLC60A1, SLC6A1, SLC6A12, SLC6A13, SLC6A7, SLC71A1, SLC7A11, SLC7A14, SLC7A2, SLC7A5, SLC7A6,
SLC7A7, SLC7A8, SLC8A2, SLC9A6, SLC9A7, SLCO3A1, SLF2, SLIT2, SLIT3, SLITRK3, SLITRK4, SLMAP, SMAD7, SMARCA2, SMARCAD1, SMARCAL1, SMARCB1, SMARCC2, SMARCD2, SMC1A, SMC2, SMC5, SMCHD1, SMCR8, SMG5,
SMG7, SMG8, SMIM15, SMIM18, SMIM48, SMURF1, SNAP29, SNAP91, SND1, SNPH, SNRNP27, SNRNP48, SNTB1, SNTB2, SNTG1, SNUPN, SNURF, SNX11, SNX12, SNX14, SNX16, SNX17, SNX18, SNX19, SNX24,
SNX27, SNX30, SNX33, SNX4, SNX5, SOBP, SOCS1, SOCS6, SOCS7, SORBS2, SORCS3, SORL1, SORT1, SOS2, SOWAHA, SOX11, SOX21, SOX7, SP1, SPAG9, SPARC, SPAST, SPDL1, SPECC1, SPECC1L,
SPEN, SPG21, SPIN1, SPINT1, SPOP, SPRED2, SPRYD4, SPTBN1, SPTSSA, SPTSSB, SRBD1, SRCAP, SREBF1, SRF, SRGAP1, SRGN, SRPK2, SRRM1, SRRT, SRSF12, SRSF4, SS18, SS18L1, SSH2, SSH3,
ST3GAL1, ST6GALNAC2, ST8SIA3, ST8SIA4, STAG1, STAM, STARD3NL, STAT1, STC1, STK24, STK38L, STK40, STMN2, STMN4, STRBP, STRN4, STX16, STX1A, STX3, STXBP3, STXBP5, STXBP5L, STYX, SUCLG1, SUCO,
SUGP2, SUN1, SUPT16H, SUPT3H, SV2A, SVEP1, SWAP70, SWSAP1, SYDE1, SYF2, SYNCRIP, SYNE1, SYNE2, SYNGR3, SYNJ2, SYS1-DBNDD2, SYT1, SYT4, SYT7, SYTL2, TADA1, TADA2A, TAF1, TAF10, TAF11,
TAF13, TAF1C, TAF4, TAGLN3, TAMM41, TANC1, TANC2, TANK, TAOK2, TAPT1, TARBP1, TARS2, TASOR, TAX1BP3, TBC1D1, TBC1D14, TBC1D24, TBC1D30, TBC1D9, TBCCD1, TBCE, TBCK, TBK1, TBL1X, TBL1XR1,
TBX3, TCEA1, TCF20, TCF7, TCF7L2, TDP1, TDRD3, TDRKH, TEAD1, TEAD4, TENM3, TENT4A, TENT4B, TESPA1, TEX10, TEX14, TEX2, TFE3, TFG, TFR2, TGFB2, TGFBR1, TGIF1, TGOLN2, THAP11,
THBD, THBS1, THNSL2, THOC2, THRAP3, THRB, THSD4, THY1, TIA1, TIAM1, TIAM2, TIGD3, TIMM17A, TIMM23, TIMMDC1, TIMP3, TIPRL, TJP1, TK1, TLCD1, TLCD4-RWDD3, TLK2, TLN2, TM7SF3, TM9SF2,
TMC4, TMC6, TMED3, TMED8, TMEFF1, TMEM106B, TMEM121, TMEM121B, TMEM126B, TMEM127, TMEM128, TMEM131, TMEM135, TMEM144, TMEM158, TMEM170A, TMEM176B, TMEM183A, TMEM205, TMEM236, TMEM237, TMEM254, TMEM255A, TMEM265, TMEM268,
TMEM33, TMEM38B, TMEM47, TMEM50A, TMEM59, TMEM63A, TMEM87A, TMEM97, TMOD2, TMPPE, TMT1A, TMTC1, TMTC2, TMTC4, TMX2-CTNND1, TNFRSF11B, TNFRSF12A, TNFRSF21, TNIP1, TNKS2, TNPO2, TNPO3, TNR, TNRC18, TNXB,
TOGARAM1, TOM1L1, TOM1L2, TOMM20, TOMM70, TOP2A, TOP2B, TOX, TP53, TP53BP1, TPD52L1, TPM4, TPP1, TPR, TPX2, TRA2B, TRAF3IP2, TRAF6, TRAK1, TRANK1, TRAP1, TRAPPC11, TRAPPC8, TRAPPC9, TRIM2,
TRIM27, TRIM32, TRIM33, TRIM37, TRIM39, TRIM39-RPP21, TRIM41, TRIM44, TRIM47, TRIM52, TRIP12, TRIT1, TRMT10A, TRMT1L, TRO, TRPC4AP, TRPM7, TRPS1, TRUB1, TSC22D2, TSNAX, TSPAN13, TSPAN5, TSPYL2, TSPYL4,
TSTD2, TTC13, TTC21B, TTC28, TTC3, TTC39A, TTC39B, TTI1, TTLL7, TUBB, TUBB2A, TUBGCP4, TULP4, TVP23B, TVP23C, TVP23C-CDRT4, TXN, TXNDC5, TXNRD1, TXNRD2, UAP1, UBA1, UBA52, UBAP2, UBAP2L,
UBE2B, UBE2D1, UBE2H, UBE2I, UBE2Q1, UBE2V2, UBE2W, UBE2Z, UBE3C, UBE4B, UBN2, UBQLN4, UBXN2B, UBXN4, UBXN7, UBXN8, UFM1, UGCG, UGGT1, UGGT2, UHMK1, ULK2, UMPS, UNC13A, UNC13C,
UNC45A, UNC5A, UNC5D, UNC79, UNC80, UPF1, UPF3A, UPF3B, UQCC2, UQCR10, UQCRB, URGCP, USF2, USH2A, USP11, USP12, USP22, USP24, USP34, USP37, USP38, USP4, USP47, USP51, USP54,
USP6NL, USP7, USP9Y, UTP20, UTRN, UVSSA, UXS1, VAMP2, VARS1, VASN, VCAN, VCPIP1, VDAC1, VDAC3, VHL, VIPAS39, VIRMA, VKORC1L1, VPS13A, VPS13B, VPS13D, VPS18, VPS29, VPS35, VPS36,
VPS39, VPS50, VPS54, VPS8, VSIG1, VSNL1, VTA1, VWA5A, VWA8, WAC, WARS2, WASF1, WBP1, WBP11, WDFY2, WDFY3, WDHD1, WDR13, WDR19, WDR26, WDR36, WDR43, WDR44, WDR47, WDR89,
WDTC1, WIPF1, WIPF3, WIPI2, WNK2, WNT5A, WNT9A, WRN, WRNIP1, WSB2, WWP1, XAF1, XBP1, XPNPEP1, XPO1, XPO4, XPO5, XPOT, XRCC6, XYLB, YAP1, YBX2, YES1, YIF1B, YIPF5,
YKT6, YLPM1, YPEL2, YPEL4, YTHDC1, YTHDC2, YTHDF2, YWHAG, ZBED4, ZBTB1, ZBTB10, ZBTB16, ZBTB21, ZBTB34, ZBTB37, ZBTB38, ZBTB44, ZC3H11A, ZC3H13, ZC3H15, ZC3H7A, ZCCHC24, ZCCHC8, ZDBF2, ZDHHC14,
ZDHHC21, ZFHX4, ZFP91-CNTF, ZFTA, ZFY, ZFYVE9, ZHX1, ZHX2, ZHX3, ZKSCAN8, ZMAT1, ZMAT2, ZMYM4, ZMYND19, ZNF106, ZNF14, ZNF18, ZNF189, ZNF226, ZNF24, ZNF280D, ZNF292, ZNF362, ZNF414, ZNF436,
ZNF445, ZNF451, ZNF460, ZNF462, ZNF512, ZNF516, ZNF518B, ZNF521, ZNF532, ZNF536, ZNF57, ZNF587, ZNF594, ZNF609, ZNF623, ZNF654, ZNF664, ZNF667, ZNF687, ZNF778, ZNF780A, ZNF8, ZNF84, ZNF92, ZSWIM6,
ZYG11B, ZYX, ZZEF1

Targets supported by HITS-CLIP, Luciferase Reporter Assay (1):
- GNAI1 (G protein subunit alpha i1)

Targets supported by HITS-CLIP, PAR-CLIP (520):
AAK1, AASDHPPT, ACAP2, ADAM10, ADGRL2, ADNP, ADSS2, AFF1, AFF4, AFTPH, AGFG1, AKAP13, AKAP9, AKIRIN1, ALG2, ALG8, AMZ2, ANGEL1, ANKFY1, ANKHD1-EIF4EBP3, ANKRD46, ANKRD52, AP1AR, AP2A1, AP3M1,
APBB2, APC, ARCN1, ARFIP1, ARHGAP31, ARID2, ARID5B, ARPC5, ARRDC3, ASH1L, ASH2L, ATAD2, ATG9A, ATL3, ATM, ATP2C1, ATP6V0A2, ATP6V0E1, ATXN1, BABAM2, BDP1, BIRC6, BLTP3A, BMPR2, BRAF,
BRD1, BRI3BP, BROX, BRWD1, BTBD1, BTBD7, BTG2, BUB3, C5orf24, CAMSAP1, CAND1, CAPRIN1, CBX5, CCDC71L, CCND1, CCND2, CCNJ, CD164, CDC123, CDC50A, CDK13, CDK19, CDK6, CDKL5, CEBPD,
CEBPG, CEPT1, CERS2, CERS6, CHD1, CHD9, CLOCK, CMIP, CMTR2, CNBP, CNST, CPD, CPEB4, CPSF6, CPSF7, CRBN, CREB3L2, CRKL, CRTC2, CSDE1, CSNK1A1, CSTF1, CTDNEP1, CTDSPL2, CTNNB1,
CTNND1, CTPS1, CUL2, CXCR4, CYFIP2, DCP1A, DCP2, DCTN2, DCUN1D1, DDX24, DDX39B, DDX3Y, DENND4A, DERL1, DHRS2, DHX15, DHX9, DICER1, DLX1, DMD, DNAJB14, DNAJB9, DOT1L, DPP8, DR1,
DROSHA, DSTYK, E2F4, E2F7, EAF1, ECPAS, EEF2K, EHMT1, EID1, EIF2B1, EIF3M, EIF4A2, EIF4B, ENSG00000284292, ENTPD1, EPB41L4A, EPM2AIP1, ERBIN, ERGIC2, ERO1A, ETNK1, ETS1, EVI2A, EVI5, EXOC1,
EXOC8, FAM171B, FBXO11, FBXO33, FEM1B, FEM1C, FEZ1, FNDC3B, FOXJ3, FOXP1, FRS2, FSD1L, FTO, FUBP3, FUNDC1, GARRE1, GATAD1, GGA3, GGPS1, GLCCI1, GLS, GNA13, GNAI2, GNS, GOLT1B,
GPD2, GPR160, GPR63, GPRIN3, GRSF1, GSKIP, GTF2A1, GTF3C4, H4C2, HACE1, HAPSTR1, HECTD1, HERPUD1, HIPK1, HIPK3, HLA-DRB5, HMGB2, HNRNPA2B1, HNRNPL, HNRNPM, HNRNPUL1, HS3ST3B1, HSP90AB1, HSPA8, HUWE1,
HYCC2, IGF1R, IMMT, INO80D, IPO7, JADE1, JMY, KANSL1, KDM5B, KDM7A, KHDC4, KHDRBS3, KIAA1958, KIF18B, KIF3A, KLF6, KLHL42, KLHL9, KMT2A, KPNA5, KRIT1, KTN1, LAPTM4A, LARP4, LCMT2,
LEMD3, LMAN1, LMNB2, LNPEP, LNPK, LOC128125822, LONRF1, LRP12, LSM11, LYSMD3, MANSC1, MAP1B, MAP4, MAPK1, MAPK8IP3, MARCHF6, MAZ, MBD2, MCL1, MCM8, MED13, MED6, MEX3B, MGA, MGAT5,
MKLN1, MLLT3, MORC3, MOSPD2, MPRIP, MRE11, MRFAP1, MRPL44, MRPS18B, MRPS35, MTCL2, MTHFD2, MTHFR, MTO1, MTPN, MTX3, MXI1, MYL12B, NAA30, NAP1L5, NAPG, NBEAL1, NBN, NCAPD2, NCEH1,
NCOR1, NDRG3, NDUFAF4, NEO1, NFAT5, NFATC3, NGLY1, NIN, NIT1, NR3C1, NSD1, NUCKS1, NUDT21, NUP155, NUP50, NUP98, OAZ1, ORC5, OSTC, PAK2, PALM2AKAP2, PAQR8, PBRM1, PCDHA9, PCDHGA3,
PCGF1, PCNP, PDLIM5, PEG10, PELI1, PGBD4, PHACTR4, PHF6, PLEKHA5, PLS3, PMPCB, POGZ, POLE3, POLR2B, PPARA, PPM1A, PPME1, PPP1R15B, PPP2R5C, PPP4R2, PPP4R3A, PPTC7, PRDM2, PRDM4, PREB,
PRELID3B, PSMB1, PTBP3, PTDSS1, PTEN, PUM1, PXN, QKI, QSER1, RAB11FIP1, RAB21, RAB3IP, RAB5B, RAB8B, RACGAP1, RAD21, RAD23B, RAD50, RAP1A, RAPGEF2, RASA1, RBM12B, RBM39, RBSN, RC3H1,
RC3H2, RCN2, REEP3, RELCH, RESF1, REV3L, RFX3, RHOBTB3, RNF114, RNF138, RNF139, RNF157, RNF185, RNF19A, RO60, RPGR, RPLP0, RREB1, RRM1, RRM2B, SAMD4B, SAMD8, SAMTOR, SART3, SBNO1,
SC5D, SCOC, SEC24A, SEC24D, SECISBP2L, SEPTIN2, SERINC1, SESN1, SETD1B, SFT2D2, SGMS2, SH2B3, SH3GL1, SHOC2, SIN3A, SIRT1, SKP2, SLAIN2, SLC15A4, SLC16A1, SLC25A36, SLC30A1, SLC5A3, SLK, SMARCC1,
SMARCE1, SMC3, SMG1, SMIM13, SMIM14, SMNDC1, SNRPN, SNX3, SOCS4, SON, SOS1, SOX9, SP4, SPOPL, SPPL3, SPTAN1, SREBF2, SREK1, SRI, SRPK1, SRPRA, SRSF1, SRSF2, SRSF7, STAT3,
STAU1, STIM2, STX12, SUGT1, SURF4, SYNGR2, SYNRG, SYT11, TARDBP, TARS1, TASOR2, TCF12, TDG, TFAM, TGFBRAP1, TIMP2, TIPARP, TLCD4, TLE4, TLNRD1, TMED7, TMEM41B, TMOD3, TNFAIP3, TNFRSF19,
TNPO1, TNRC6B, TNRC6C, TNS1, TOB1, TP53INP1, TRAF7, TRAM2, TRAPPC14, TRIAP1, TRIB1, TRIM35, TRIM66, TRIP11, TSHZ1, TTBK2, TUBA1A, TUBA1B, TXLNA, TXNL1, UBA6, UBAP1, UBE2K, UBFD1, UBR3,
ULK1, URB2, USP14, USP15, USP3, USP32, USP33, USP46, VASH2, VEZF1, VMA21, VPS37B, WASF2, WDFY1, WEE1, WNK1, WTAP, XIAP, XPO7, XRCC5, YIPF4, YOD1, YWHAZ, ZBED6, ZBTB18,
ZBTB20, ZBTB41, ZC3H12C, ZC3H4, ZCCHC3, ZDHHC15, ZDHHC6, ZFHX2, ZFP36L1, ZFP36L2, ZFP91, ZMIZ2, ZMYND11, ZNF148, ZNF275, ZNF280B, ZNF280C, ZNF281, ZNF335, ZNF624

Targets supported by HITS-CLIP, PAR-CLIP, qCLASH (11):
- ANO6 (anoctamin 6)
- ARL8B (ARF like GTPase 8B)
- SLC12A2 (solute carrier family 12 member 2)
- FJX1 (four-jointed box kinase 1)
- XPO6 (exportin 6)
- DDB2 (damage specific DNA binding protein 2)
- MMD (monocyte to macrophage differentiation associated)
- TUBB4B (tubulin beta 4B class IVb)
- FTL (ferritin light chain)
- NHLRC2 (NHL repeat containing 2)
- MT-ND4 (mitochondrially encoded NADH dehydrogenase 4)

Targets supported by HITS-CLIP, qCLASH (17):
- YIPF6 (Yip1 domain family member 6)
- ZFAND3 (zinc finger AN1-type containing 3)
- GPI (glucose-6-phosphate isomerase)
- XPC (XPC complex subunit, DNA damage recognition and repair factor)
- ZDHHC18 (zDHHC palmitoyltransferase 18)
- CCNC (cyclin C)
- HLTF (helicase like transcription factor)
- STK4 (serine/threonine kinase 4)
- RPRD2 (regulation of nuclear pre-mRNA domain containing 2)
- MMS22L (MMS22 like, DNA repair protein)
- KIF13A (kinesin family member 13A)
- PIP5K1A (phosphatidylinositol-4-phosphate 5-kinase type 1 alpha)
- PANK3 (pantothenate kinase 3)
- TRAPPC1 (trafficking protein particle complex subunit 1)
- RBMS2 (RNA binding motif single stranded interacting protein 2)
- PABPC1 (poly(A) binding protein cytoplasmic 1)
- DLG1 (discs large MAGUK scaffold protein 1)

Targets supported by PAR-CLIP (581):
ABCA12, ABCC12, ABCG1, ABHD3, ABL2, ACVR1C, ADAM9, ADAR, ADARB2, ADGRB2, ADGRE5, AHRR, AIG1, AKAP1, ALG11, ANKAR, ANKEF1, ANO5, APOBEC3D, APOL6, APTX, ARHGAP1, ARHGAP6, ARID3A, ASAP2,
ASB5, ASF1A, ASNSD1, ASPH, ATE1, ATF1, ATF7, ATG2B, ATG4A, ATIC, ATOSA, ATP5F1B, ATP5MC2, ATPAF2, ATXN7L3B, AZIN1, B4GALT5, B4GALT6, BAIAP2L1, BCL2L11, BCLAF1, BHLHE40, BIRC2, BIVM-ERCC5, BLNK,
BMF, BRCC3, BRD10, C2orf68, C2orf69, C6orf62, CAPN7, CAPRIN2, CASP7, CCDC82, CCM2, CCNF, CCNT2, CD226, CD59, CD69, CD74, CDC42SE1, CDCA3, CDKN1B, CDR2, CDV3, CEP55, CFAP97, CHD7,
CHEK1, CHFR, CLIC6, CLIP1, CLSPN, CMPK1, CMTM6, CNOT4, CNP, CNPPD1, COA1, COPS3, CPSF2, CPT2, CREB1, CREG1, CRK, CRY2, CSNK1G1, CSRNP2, CTCF, CTSS, CUL5, CUTC, CUX1,
CXXC4, CYP4F3, DAZAP1, DCDC1, DCTN5, DDIAS, DDX21, DDX54, DDX56, DENND2D, DESI2, DFFA, DGLUCY, DHCR7, DIS3, DISC1, DMTF1, DOCK10, DOK3, DPH6, DPM2, DPY19L4, DRAM2, DRG1, DSE,
DTL, DTWD1, DUSP22, DYNC1LI2, EEF2, EFTUD2, EHBP1, EIF1AD, EIF1AX, EIF4G2, ELMO1, EMP3, ENSG00000270299, ENSG00000282988, EPHX1, ESYT1, ETF1, EXT1, EYA4, FAM13B, FAM168B, FAM177A1, FAM217B, FANCB, FBXW8,
FHIP1A, FHIP2A, FKBP5, FMR1, FNIP1, FSBP, FXR1, FYCO1, FZD6, GATAD2B, GCH1, GDI2, GID4, GINM1, GNA12, GNPDA2, GOLM2, GPCPD1, GPR15, GPSM3, GRAMD4, GRK5, GTF2I, GTF3C2, GTPBP2,
H2AX, H3C12, H4C15, HAUS6, HBS1L, HCFC2, HDGF, HDGFL2, HDLBP, HEATR6, HERC4, HIVEP2, HLA-DMA, HLA-DPA1, HMGB1, HNRNPU, HP, HSP90AA1, HYCC1, ICE2, IER2, IFT38, IGF2BP1, IKZF2, IKZF3,
IL1RAP, IL21R, ILDR2, INTS15, INTS6L, INTU, IPO11, IQCK, IRF2, IRF4, ISCU, IST1, ITGA4, ITPKC, JCAD, JMJD6, KCTD20, KDELR2, KDSR, KHSRP, KIAA0513, KIF18A, KIF20A, KLF13, KLF7,
KLHDC10, KLHL14, KLHL27, KLHL33, KMT2E, KMT5A, KRABD5, LANCL1, LDLRAP1, LENG8, LGR4, LIMA1, LITAF, LLPH, LMLN, LPIN2, LRIG3, LRRC57, LRRC8B, LUC7L2, MAF1, MAML2, MAP3K4, MAP7D2, MARCHF5,
MARCKS, MARS1, MAX, MCOLN2, MDM2, MED14, MED21, METAP2, METTL21A, MFN1, MFSD11, MGST1, MICU2, MKI67, MLX, MLXIP, MMGT1, MOB3A, MOSMO, MPZ, MRPS16, MRPS21, MS4A1, MSC, MSI2,
MSMO1, MTAP, MTARC2, MTFMT, MTHFSD, MTMR12, MTPAP, MXD1, MXD4, MYLIP, MYO1E, MYO7B, N4BP1, NBEAL2, NCK1, NCKAP1L, NCSTN, NDUFC2, NDUFS2, NEBL, NIFK, NLRP4, NMI, NOTCH2, NR1H2,
NR2C2AP, NUB1, NUP210, NUP54, OCRL, OGFOD1, OLA1, OSBPL3, PA2G4, PAFAH1B2, PANK4, PARG, PARP11, PBX2, PCBP2, PCBP4, PCM1, PDCL, PDE5A, PDE7A, PDK1, PDP2, PDXK, PEX13, PEX2,
PFKM, PHF10, PIGA, PIK3CD, PIK3R3, PIK3R4, PIM2, PITHD1, PITPNA, PIWIL1, PKHD1L1, PKM, PKNOX1, PLEKHA2, PLEKHF2, PLGRKT, PLK3, PLPP6, PLSCR3, PNN, POFUT1, POGLUT1, POLH, POLK, POLR1B,
POLR1D, POLR1H, POM121, POU2F1, POU2F2, PPARGC1B, PPIF, PPIL4, PPM1G, PPP1R3B, PPP1R8, PPP3CC, PPP3R1, PRCC, PRDM11, PSMD10, PSMD11, PSMD12, PSMD6, PSMG2, PTBP1, PTGES3, PTPN13, PTPRS, PUS7,
QRICH1, RAB11FIP2, RAB14, RAB23, RABGAP1L, RACK1, RAP2B, RBM12, RBM38, RBM47, RBMXL1, RCOR1, RCSD1, RELL1, RELT, RGS10, RHOU, RIC1, RIMOC1, RMDN1, RMDN3, RNF10, RNF213, RNF38, RNF6,
RORA, RPL5, RPS16, RRAGC, RRN3, RRS1, RTN4, RUNX2, RUSF1, S1PR1, SAMD14, SARAF, SCAMP1, SDCBP, SDF2, SDHD, SEC22A, SEPTIN8, SERINC3, SERTAD2, SETD7, SGMS1, SIK2, SIN3B, SIRT5,
SLAIN1, SLC10A7, SLC16A6, SLC1A1, SLC25A12, SLC25A38, SLC2A3, SLC35A1, SLC35E2A, SLC44A2, SLC67A2, SLCO5A1, SLTM, SMAD5, SMCO4, SMIM19, SMKR1, SNRK, SNW1, SNX10, SP3, SPCS3, SPRY4, SPTLC2, SREK1IP1,
SRSF3, ST3GAL3, STAG2, STARD4, STK17A, STOM, STRADA, STRN3, SUB1, SUPT20H, SYAP1, SYNJ2BP, TAB2, TAB3, TAF2, TAF7, TAGLN2, TBC1D25, TBCD, TCF4, TENT5C, TERF2IP, TET2, TFCP2, TFRC,
TGFBR3, THAP1, THUMPD1, THUMPD3, TICAM1, TIMM10B, TMBIM6, TMCC1, TMEM138, TMEM161B, TMEM181, TMEM41A, TMEM60, TMEM64, TMEM68, TMEM9B, TMPO, TMTC3, TNF, TOLLIP, TOMM34, TOP1, TP53INP2, TPD52, TPRG1L,
TRIM24, TRIM4, TRIO, TSC22D4, TSG101, TSLIG2, TSN, TSPYL1, TUBD1, TYMS, UBE2D3, UBE2G1, UBE3A, UBQLN1, UMAD1, UNC50, UPF2, USP1, USP31, UTP23, UTP4, VANGL1, VAPB, VCF1, VGLL4,
VPS52, VPS53, WARS1, WDCP, WDR82, WIPF2, WWTR1, XRN2, YJU2, YWHAB, ZBED3, ZBTB25, ZBTB39, ZBTB6, ZC3HAV1L, ZC3HC1, ZDHHC3, ZFC3H1, ZFYVE16, ZFYVE21, ZKSCAN3, ZKSCAN4, ZMAT3, ZNF100, ZNF107,
ZNF117, ZNF12, ZNF121, ZNF138, ZNF146, ZNF207, ZNF217, ZNF267, ZNF268, ZNF43, ZNF430, ZNF470, ZNF473, ZNF486, ZNF503, ZNF534, ZNF544, ZNF557, ZNF560, ZNF595, ZNF615, ZNF675, ZNF678, ZNF724, ZNF737,
ZNF776, ZNF805, ZNF891, ZNF93, ZNF99, ZSWIM5

Targets supported by PAR-CLIP, qCLASH (5):
MT-ND5, E2F5, POLE2, CHD4, RIOK3

Targets supported by qCLASH (23):
FOSL1 RBBP6 ASF1B UBP1 FAM89A GNAI3 ATAD5 ENTPD7 VPS33B MYC SSH1 COPA SBF2 PEX19 EVPL HOXA2 MT-CO1 PBX3 SECISBP2 HIC1 TUBA4B YY1 ALDH9A1

microRNA: hsa-miR-320c
